Organism: Rattus norvegicus
Source: Gene Ontology annotations
Aspect: biological process
Evidence codes: IMP mutant phenotype; ISO sequence orthology; ISS sequence or structural similarity

Genes annotated directly (8):
- Cdk5 (cyclin-dependent kinase 5): acts upstream of or within, ISO
- Txn1 (thioredoxin 1): acts upstream of or within, ISO
- Rangap1 (RAN GTPase activating protein 1): involved in, ISO
- Park7 (Parkinsonism associated deglycase): involved in, ISS; ISO
- Sp100 (SP100 nuclear body protein): involved in, ISO
- Bard1 (BRCA1 associated RING domain 1): involved in, ISS; ISO
- Fam76b (family with sequence similarity 76, member B): involved in, ISO
- Hdac3 (histone deacetylase 3): involved in, IMP PMID:21695276

GO term: negative regulation of protein export from nucleus
Any process that stops, prevents, or reduces the frequency, rate or extent of the directed movement of proteins from the nucleus into the cytoplasm.
Identifier: GO:0046826
Synonyms: down regulation of protein export from nucleus; down-regulation of protein export from nucleus; downregulation of protein export from nucleus; negative regulation of protein export from cell nucleus; negative regulation of protein export out of nucleus; negative regulation of protein transport from nucleus to cytoplasm
Parent terms: is a negative regulation of nucleocytoplasmic transport; is a regulation of protein export from nucleus; is a maintenance of protein location in nucleus; is a negative regulation of intracellular protein transport
Regulates: negatively regulates protein export from nucleus
